Organism: Mus musculus (genes given as human orthologs)
Source: Harmonizome dataset MPO Gene-Phenotype Associations
Set type: phenotype
Association: gene-phenotype associations from phenotyping studies of knockout mice
Measurement: association by various assays depending on phenotype

Genes (9):
- PTCH1 (patched 1)
- PSEN1 (presenilin 1)
- RBL1 (RB transcriptional corepressor like 1)
- LRRK2 (leucine rich repeat kinase 2)
- GDF11 (growth differentiation factor 11)
- ZBTB18 (zinc finger and BTB domain containing 18)
- LLGL1 (LLGL scribble cell polarity complex component 1)
- TP53BP2 (tumor protein p53 binding protein 2)
- CDKN1A (cyclin dependent kinase inhibitor 1A)

Gene set: increased neuronal precursor cell number
increased number of the neuroblast embryonic cells that develop into nerve cells or neurons (Mammalian Phenotype Ontology, MP_0004980)
Link: http://www.informatics.jax.org/searches/Phat.cgi?id=MP:0004980
